GO term: response to photooxidative stress
Species: Bos taurus
Database: Gene Ontology annotations
Description: Any process that results in a change in state or activity of a cell or organism (in terms of movement, secretion, enzyme production, gene expression, etc.) as the result of a photooxidative stress, the light-dependent generation of active oxygen species. The process begins with detection of the stimulus and ends with a change in state or activity or the cell or organism.
Identifier: GO:0080183
Parent terms: is a response to oxidative stress
Aspect: biological process
Evidence codes: IEA electronic annotation

Genes annotated directly (1):
- NXNL1 (nucleoredoxin like 1): involved in, IEA
